# negative regulation of translation in response to oxidative stress

Organism: Homo sapiens
Source: Gene Ontology annotations
Aspect: biological process
Evidence codes: IDA direct assay

Any process that stops, prevents, or reduces the frequency, rate or extent of translation as a result of oxidative stress, a state often resulting from exposure to high levels of reactive oxygen species, e.g. superoxide anions, hydrogen peroxide (H2O2), and hydroxyl radicals.

Genes annotated directly (1):
- PML (PML nuclear body scaffold): involved in, IDA PMID:16915281

Identifier: GO:0032938
Parent terms: is a negative regulation of translational initiation in response to stress; is a regulation of translation in response to oxidative stress; is a regulation of translational initiation in response to stress
